Organism: Schizosaccharomyces pombe
Source: PomBase single-locus phenotype annotations

Genes whose perturbation gives this phenotype (2):
- cdc3 (profilin): cdc3-124 (amino_acid_mutation, Not assayed or wild type, microscopy) PMID:17452625
- myo51 (myosin type V): myo51delta (deletion, microscopy) PMID:24798735

Phenotype: abolished protein localization to actin cable
A cell phenotype observed in the vegetative growth phase of the life cycle in which the localization of a protein to one or more actin cables does not occur. Actin cables are parallel actin filament bundles nucleated by formin, and are the most common form of actin filament bundles found in yeasts.
Identifier: FYPO:0003442
Synonyms: abolished protein localisation to actin cable; abolished protein localization to actin cable during vegetative growth; abolished protein localization to formin-nucleated actin cable; protein localization to actin cable abolished
Parent terms: is a abolished protein localization during vegetative growth; is a abnormal protein localization to actin cable
